# Colon HDC-54 PDB:200097 HDC-54 CRC65

Organism: Homo sapiens
Source: Enrichr library ProteomicsDB 2020
Set type: proteins with high abundance in a cell line or tissue by mass spectrometry
Resource: https://www.proteomicsdb.org/

Genes (512):
AARS2, ABHD6, ACAA2, ACOT11, ACOT8, ACSM3, ACSS1, ACTL6A, ADAM15, ADISSP, AGMAT, AGPAT2, AGR2, AHCY, AHDC1, AKR1B10, AKR1C2, AKR1C3, AKR1D1, AKR7A3, ALDH1A1, ALDH2, ALDH3A1, ALG3, ALG5,
ANKRD10, ANKRD22, ANKRD46, ANO1, ANP32B, ANXA13, AP3S2, ARFIP1, ARHGAP32, ARHGEF10L, ARHGEF40, ARID5B, ASB9, ASL, ASRGL1, ASXL2, ATG2A, ATP13A3, ATP1A3, ATP8B1, ATP9A, AVL9, BARD1, BCOR, BKGD,
BSCL2, BTD, C6orf120, C9orf40, CAMKMT, CAPN5, CASZ1, CBFA2T2, CBR1, CBR3, CCDC28A, CCDC82, CCND3, CD9, CDAN1, CDC42BPG, CDH17, CDK8, CDS1, CES2, CGREF1, CHCHD1, CHD7, CHMP4C, CISD3,
CIT, CKB, CKMT1B, CLDN3, CLDN7, CLINT1, CLNS1A, CMBL, CMPK1, CNNM3, CNNM4, CNPY3, COG2, COQ7, CORO2A, COX4I1, COX5B, COXFA4L3, CPS1, CPT1A, CRIP1, CRIPT, CRYL1, CSPP1, CSTB,
CTSA, CUL7, CXADR, CYC1, DAB2IP, DBI, DCAF10, DCAF16, DDAH1, DDC, DEPTOR, DGAT1, DHRS11, DHRS13, DHRS3, DHX32, DHX35, DLAT, DLD, DLG1, DNAAF10, DNAJC5, DOCK9, DPEP1, DSTN,
DYNC1I1, EEF1D, EEPD1, EHHADH, EI24, EIF2AK1, EIF4EBP1, EIF6, ELAPOR1, ELF3, ELMO3, ENTPD5, ENTPD6, EPB41L4B, EPCAM, EPHA1, EPHB2, EPHB3, EPHB4, EPHX2, EPS8, EPS8L3, ERMP1, ERP44, ETHE1,
EXPH5, FAAH, FABP1, FABP3, FABP5, FAM8A1, FAT1, FBXL15, FBXL20, FBXL6, FBXO11, FBXW9, FCER1G, FCGRT, FDX1, FERMT1, FITM2, FKBP1A, FMN1, FNTB, FOXP1, FOXP4, FPGT, FRK, FUT4,
FZD6, GAB1, GALM, GALNT12, GALNT5, GART, GDPGP1, GFPT1, GGCT, GGH, GIPC2, GLB1L2, GLCE, GLOD4, GOLIM4, GOT1, GPA33, GPR180, GPX2, GTF2IRD1, GTPBP10, GTPBP8, HDHD3, HIP1R, HMGB2,
HMGCS2, HOOK1, HPDL, HSD11B2, HSDL2, HTATIP2, ICA1, IDH2, IFT74, IFT81, IGFBP2, INO80C, IRF2BP2, IRF6, ITFG1, ITFG2, ITGB6, ITGB8, ITM2B, ITPA, ITPKA, IVD, JAG1, JMJD7, JPH1,
KCTD10, KCTD14, KCTD9, KDM3B, KEAP1, KHK, KIAA1586, KIF16B, KLC4, KLF5, KRTCAP3, LACTB2, LARP6, LBR, LGALS3, LGALS4, LIAS, LIN37, LMO7, LPCAT4, LRRC57, LYRM7, LYST, LZTFL1, MAD2L1BP,
MAP7, MAP7D2, MAPK13, MAPRE3, MAT2B, MBOAT2, MCAT, MCCC1, MCM8, MCTP2, ME1, MEA1, MED11, MED26, MELK, MIER3, MINK1, MIPEP, MLXIP, MOCS3, MPC2, MPLKIP, MPP7, MPZL2, MRE11,
MRM1, MRPL33, MRPS22, MRPS25, MTFR1, MTHFD1, MUC1, MUC13, MYH14, MYO1A, MYO5B, MZT2B, NANS, NAPRT, NAXD, NDEL1, NDFIP2, NDRG1, NDRG2, NDRG3, NDUFAF6, NEDD4, NEK3, NEO1, NFIB,
NFIX, NGRN, NQO1, NR2F2, NSUN6, NUDT15, OPLAH, OSBPL1A, OSBPL2, OSBPL7, OXNAD1, OXR1, PAFAH1B2, PAIP2B, PAK2, PANK1, PARS2, PCMTD1, PCNA, PCSK9, PDE4DIP, PDZD8, PEBP1, PEX1, PEX26,
PEX6, PFKFB2, PHF12, PHF21A, PI4K2B, PIBF1, PIGU, PIGX, PLBD1, PLCB3, PLCB4, PLCD3, PLEKHA6, PLXNA2, PLXNB1, PM20D2, PMF1, POF1B, POFUT1, POLI, POLR1C, PPFIA3, PPP1CC, PPP1R13B, PPP1R14C,
PPP1R1B, PPP1R3D, PPP2R1B, PPP2R5D, PRDX5, PRKAR2A, PRR15, PSMB4, PSMF1, PTCD1, PTPN3, PTRH1, PUS7, PXMP2, PYCR3, QTRT1, RAB2A, RALA, RALGAPA2, RASAL2, RBM47, RDH10, RECQL4, REPIN1, REPS2,
REST, RGL2, RIN1, RIPK3, RMDN2, RMDN3, RNF149, RPP25, RPS6KA4, RSBN1L, RTN4IP1, RXRA, SAC3D1, SACK1B, SACK1F, SACK1H, SAP30L, SBDS, SCRIB, SDC1, SEL1L3, SELENBP1, SEMA4B, SERINC5, SFT2D3,
SFXN5, SH2B1, SH3D19, SHROOM2, SIK2, SLC12A2, SLC20A2, SLC25A35, SLC26A2, SLC27A2, SLC30A6, SLC35B2, SLC37A4, SLC39A8, SLC9A8, SLCO4A1, SLIRP, SMPD2, SORD, SPPL2B, SRXN1, ST14, STAP2, STEAP2, STX17,
SUCLA2, SUMO2, SUMO3, TACC2, TADA1, TAF4, TAF8, TARBP1, TATDN1, TBC1D2, TBC1D4, TBL1XR1, TBX3, TCEA3, TEFM, TFB2M, THAP12, THEM6, TJP3, TM9SF2, TMED4, TMEM120A, TMEM135, TMEM168, TMEM223,
TMEM259, TMEM68, TMT1A, TMUB2, TNK1, TNRC6C, TOMM34, TPCN1, TPD52, TPD52L2, TPPP3, TRAM1, TRERF1, TRIM2, TRIM29, TRIM59, TRIP11, TRMT13, TRMT61A, TRUB2, TSC22D1, TSPAN8, TTC12, TTC19, TTC38,
TXN, TXNDC17, TYSND1, TYW1, UBE2A, UBE2N, UBOX5, UBR2, UCHL3, UGT1A6, UNC13B, UPF3A, UQCC6, USH1C, USP3, USP40, USP54, VGLL4, VPS13B, VPS4B, WDR45, WIPF2, WNK2, XPO5, YIF1A,
YTHDF3, ZBTB1, ZDHHC20, ZDHHC3, ZDHHC6, ZFP62, ZKSCAN1, ZNF318, ZNF703, ZNF740, ZNF830, ZNRF2
